GLRDR(WBbt:0004785)
Caenorhabditis elegans, WormEnrichr library Anatomic Associations WormBase 2018

Set type: genes associated with an anatomical structure

Genes (10):
- add-1 (Adducin-related protein 1;Class II aldolase/adducin N-terminal domain-containing protein)
- dig-1 (Mesocentin)
- egl-6 (G-protein coupled receptors family 1 profile domain-containing protein)
- fbl-1 (Fibulin-1)
- lgc-55 (Ligand-Gated ion Channel)
- mig-6 (Papilin)
- ncam-1 (NCAM (neural cell adhesion molecule) homolog)
- nep-2 (Neprilysin-2)
- snf-11 (Transporter)
- unc-46 (Lysosome-associated membrane glycoprotein 5)
